Relations of Homo sapiens HMGN5 in MSigDB transcription factor motif sets, through Pathway Commons

HMGN5 has its expression controlled by AR; GATA4; HNF1A; LEF1; MEIS1; NR3C1; PITX2; SMAD4; STAT5A; STAT6; ZEB1.